# keratan

Organism: Homo sapiens
Source: Harmonizome dataset GeneRIF Biological Term Annotations
Set type: biological term
Association: gene-biological term associations from literature-supported statements describing functions of genes
Measurement: association by literature curation

Genes (10):
LUM, B4GALT5, B3GNT7, CHST6, CHST5, HSPG2, GALNS, CHST1, CHST4, ACAN
